Chikungunya virus strain Senegal 37997: curated Gene Ontology annotations
Source: UniProt-GOA
Evidence codes: ISS sequence or structural similarity

symbiont-mediated suppression of host toll-like receptor signaling pathway (biological process, GO:0039722)
- Q5XXP3 (Structural polyprotein): involved in, ISS

ATP hydrolysis activity (molecular function, GO:0016887)
- Q5XXP4 (Polyprotein P1234): enables, ISS

mRNA 5'-triphosphate monophosphatase activity (molecular function, GO:0140818)
- Q5XXP4: enables, ISS

poly(A) RNA polymerase activity (molecular function, GO:1990817)
- Q5XXP4: enables, ISS

ribonucleoside triphosphate phosphatase activity (molecular function, GO:0017111)
- Q5XXP4: enables, ISS

host cell Golgi apparatus (cellular component, GO:0044177)
- Q5XXP3: located in, ISS

host cell cytoplasm (cellular component, GO:0030430)
- Q5XXP4: located in, ISS
- Q5XXP3: located in, ISS

host cell cytoplasmic vesicle membrane (cellular component, GO:0044162)
- Q5XXP4: located in, ISS

host cell endoplasmic reticulum (cellular component, GO:0044165)
- Q5XXP3: located in, ISS

host cell nucleus (cellular component, GO:0042025)
- Q5XXP4: located in, ISS
- Q5XXP3: located in, ISS

host cell plasma membrane (cellular component, GO:0020002)
- Q5XXP4: located in, ISS
- Q5XXP3: located in, ISS

virion membrane (cellular component, GO:0055036)
- Q5XXP3: located in, ISS
